Organism: Caenorhabditis elegans
Source: Alliance of Genome Resources disease annotations
Evidence codes: IEA electronic annotation

Associated genes (2):
- C29F5.8 (DOMON domain-containing protein): implicated via orthology, IEA based on FRRS1L (Hsa), Frrs1l (Mmu)
- Y57G11A.4 (DOMON domain-containing protein): implicated via orthology, IEA based on FRRS1L (Hsa), Frrs1l (Mmu)

Disease: developmental and epileptic encephalopathy 37
A developmental and epileptic encephalopathy characterized by onset of intractable seizures or abnormal movement in the first years of life and developmental delay or regression after seizure onset that has material basis in homozygous or compound heterozygous mutation in the FRRS1L gene (604574) on chromosome 9q31.
Identifier: DOID:0080435
Synonyms: DEE37; early infantile epileptic encephalopathy 37; EIEE37
Parent terms: is a early infantile epileptic encephalopathy; is a autosomal recessive disease; is a developmental and epileptic encephalopathy
